# URSOLIC ACID

Organism: Homo sapiens
Source: Probes & Drugs

Targets (34):
- ACP1 (acid phosphatase 1): biochemical pActivity 5.05
- RORC (RAR related orphan receptor C): biochemical pActivity 6.17; cellular pActivity 6.43
- SLCO1B1 (solute carrier organic anion transporter family member 1B1): cellular pActivity 4.8
- PTPN2 (protein tyrosine phosphatase non-receptor type 2): biochemical pActivity 5.48
- ELANE (elastase, neutrophil expressed): inhibitor; biochemical pActivity 6.38
- KMT2A (lysine methyltransferase 2A): biochemical pActivity 4.55
- POLB (DNA polymerase beta): biochemical pActivity 4.73
- EPHX2 (epoxide hydrolase 2): biochemical pActivity 4.96
- AKR1B1 (aldo-keto reductase family 1 member B): biochemical pActivity 4.39
- GPBAR1 (G protein-coupled bile acid receptor 1): cellular pActivity 5.9
- PTPN6 (protein tyrosine phosphatase non-receptor type 6): biochemical pActivity 4.59
- RPL7 (ribosomal protein L7): inhibitor
- CETP (cholesteryl ester transfer protein): biochemical pActivity 4.33
- MEN1 (menin 1): biochemical pActivity 4.55
- PYGM (glycogen phosphorylase, muscle associated): inhibitor; biochemical pActivity 5.05
- PTPRF (protein tyrosine phosphatase receptor type F): biochemical pActivity 5.42
- SLCO1B3 (solute carrier organic anion transporter family member 1B3): cellular pActivity 4.94
- HSD11B1 (hydroxysteroid 11-beta dehydrogenase 1): inhibitor; cellular pActivity 5.72
- SENP1 (SUMO specific peptidase 1): biochemical pActivity 5.59
- FASN (fatty acid synthase): biochemical pActivity 4.56
- PLA2G1B (phospholipase A2 group IB): inhibitor
- SKA: biochemical pActivity 5.75
- AKR1B10 (aldo-keto reductase family 1 member B10): biochemical pActivity 5.43
- USP7 (ubiquitin specific peptidase 7): biochemical pActivity 5.16
- HA: biochemical pActivity 4.33
- RELA (RELA proto-oncogene, NF-kB subunit): biochemical pActivity 7.51
- PTPN1 (protein tyrosine phosphatase non-receptor type 1): inhibitor; biochemical pActivity 5.44; cellular pActivity 4.52
- PPARA (peroxisome proliferator activated receptor alpha): cellular pActivity 4.38
- PTGS2 (prostaglandin-endoperoxide synthase 2): biochemical pActivity 4.07
- USP47 (ubiquitin specific peptidase 47): biochemical pActivity 4.58
- AMY2: biochemical pActivity 4.65
- RECQL (RecQ like helicase): biochemical pActivity 6.8
- CYP19A1 (cytochrome P450 family 19 subfamily A member 1): biochemical pActivity 4.5
- CTSD (cathepsin D): biochemical pActivity 4.74
